# ear mesenchyme

Organism: Mus musculus
Source: Alliance of Genome Resources curated wild-type expression
Aspect: anatomical structure

Genes expressed here (3):
- Eya1 (EYA transcriptional coactivator and phosphatase 1): (TS13, RNA in situ) PMID:16916509
- Bmp2 (bone morphogenetic protein 2): (TS21, RNA in situ) PMID:8651889
- Sox9 (SRY (sex determining region Y)-box 9): (TS21, RNA in situ) PMID:28069589

Further genes annotated to more specific terms (154):
3110099E03Rik, Ackr1, Adamts10, Adamts9, Ahr, Aif1, Akr1c6, Alcam, Aldh1a2, Ano6, Apaf1, Apod, Aqp2, Arnt, Arnt2, Axin2, Barx1, Bcl2l1, Bmp4, Bmp5, Bmp7, Boc, Bsg, Btd, C1qa,
Ca13, Ca2, Ca3, Cd44, Cdh11, Cdon, Chd7, Cldn11, Cnmd, Coch, Col1a1, Col2a1, Col3a1, Col9a1, Col9a3, Cpz, Crabp1, Crim1, Crym, Cxcl12, Cyp26a1, Cyp26b1, Cyp3a11, Dchs1, Dclk2,
Dcn, Dct, Dlx3, Dusp7, Dusp9, Ednrb, Efnb1, Egr1, Enpp2, Ets1, Etv1, Fam124b, Fat1, Fat4, Fgf7, Fgf8, Fgfr1, Fgfr2, Fgfr4, Foxc1, Foxc2, Fstl1, Gas1, Gata2, Gata3,
Gdf5, Gdnf, Gjb1, Gjb3, Gpc3, Gsc, Gsk3b, Hes6, Hoxa2, Igf2, Igfbp2, Inhba, Jag1, Kit, Kitl, Lef1, Lmo2, Lrig2, Lum, Maob, Mdk, Msn, Msx1, Msx2, Myh10,
Myh9, Nefm, Nkx3-2, Nnat, Notch1, Npas3, Ntn1, Odr4, Otos, Pde4b, Pecam1, Pou3f4, Prrx1, Prrx2, Ptch1, Ptn, Rara, Rarb, Rarg, Rbp1, Rdh10, Ret, Runx2, Sdc1, Sema3d,
Sema3f, Six1, Slc1a3, Smad1, Smad5, Smad9, Sned1, Spry4, Tbx1, Tbx18, Tcf15, Tex15, Tfap2a, Tgfa, Tgfb3, Tgfbi, Tgfbr2, Tmem132c, Tnc, Tnfrsf19, Tshz1, Twist1, Usf2, Wif1, Zic1,
Zic2, Zic3, Zic4, Zic5

Identifier: EMAPA:35972
Parent terms: is a sensory organ mesenchyme; part of ear
Child terms with annotated genes: middle ear mesenchyme (28); pinna mesenchyme (12); inner ear mesenchyme (127)
